# mmu-miR-455-5p

Organism: Mus musculus
Source: DIANA-TarBase v9

Targets supported by HITS-CLIP (1):
- Samtor (S-adenosylmethionine sensor upstream of mTORC1)
